CXCL12-activated CXCR4 signaling pathway
Macaca mulatta, Gene Ontology annotations

The series of molecular signals initiated by the binding of the C-X-C chemokine CXCL12 to a C-X-C chemokine type 4 receptor (CXCR4) on the surface of a target cell, and ending with the regulation of a downstream cellular process, e.g. transcription.

Identifier: GO:0038160
Synonyms: CXCL12-activated CXCR4 signalling pathway
Parent terms: is a chemokine (C-X-C motif) ligand 12 signaling pathway; is a C-X-C chemokine receptor CXCR4 signaling pathway
Aspect: biological process
Evidence codes: IBA biological aspect of ancestor; IEA electronic annotation; ISS sequence or structural similarity

Genes annotated directly (3):
- CXCR4 (C-X-C motif chemokine receptor 4): involved in, IEA; ISS
- ENTREP1 (endosomal transmembrane epsin interactor 1): involved in, IEA; IBA
- WBP1L (WW domain binding protein 1 like): involved in, IBA
